Organism: Homo sapiens
Source: miEAA, miRPathDB WikiPathways mature

microRNAs (44):
- hsa-miR-708-5p
- hsa-miR-503-5p
- hsa-miR-155-5p
- hsa-miR-4465
- hsa-miR-203a-3p
- hsa-miR-5572
- hsa-miR-6747-5p
- hsa-miR-184
- hsa-miR-505-3p
- hsa-miR-326
- hsa-miR-6772-3p
- hsa-miR-324-5p
- hsa-miR-4759
- hsa-miR-365a-3p
- hsa-miR-541-5p
- hsa-miR-449a
- hsa-miR-195-5p
- hsa-miR-34a-3p
- hsa-miR-206
- hsa-miR-378a-3p
- hsa-miR-16-1-3p
- hsa-miR-15a-5p
- hsa-miR-8083
- hsa-miR-602
- hsa-miR-6824-3p
- hsa-miR-7159-5p
- hsa-miR-96-5p
- hsa-miR-3907
- hsa-miR-5192
- hsa-miR-574-5p
- hsa-miR-330-5p
- hsa-miR-4668-3p
- hsa-miR-491-3p
- hsa-miR-188-5p
- hsa-miR-497-5p
- hsa-miR-424-5p
- hsa-miR-133b
- hsa-miR-146a-5p
- hsa-miR-4643
- hsa-miR-593-5p
- hsa-miR-6764-3p
- hsa-miR-34c-5p
- hsa-miR-1297
- hsa-miR-145-3p

microRNA set: Hedgehog Signaling Pathway
